Organism: Homo sapiens
Source: MSigDB 2026.2.Hs, GO molecular function

Members (7):
SLC46A2, SLC17A9, ABCC5, ABCC11, LRRC8A, ABCC4, SLC19A1

Gene list: GOMF_GUANINE_NUCLEOTIDE_TRANSMEMBRANE_TRANSPORTER_ACTIVITY
guanine nucleotide transmembrane transporter activity
Exact source: GO:0001409
